DDX23
Homo sapiens, Harmonizome dataset NURSA Protein-Protein Interactions

DEAD (Asp-Glu-Ala-Asp) box polypeptide 23. This gene encodes a member of the DEAD box protein family. DEAD box proteins, characterized by the conserved motif Asp-Glu-Ala-Asp (DEAD), are putative RNA helicases. They are implicated in a number of cellular processes involving alteration of RNA secondary structure, such as translation initiation, nuclear and mitochondrial splicing, and ribosome and spliceosome assembly. Based on their distribution patterns, some members of this family are believed to be involved in embryogenesis, spermatogenesis, and cellular growth and division. The protein encoded by this gene is a component of the U5 snRNP complex; it may facilitate conformational changes in the spliceosome during nuclear pre-mRNA splicing. An alternatively spliced transcript variant has been found for this gene, but its biological validity has not been determined. [provided by RefSeq, Jul 2008] (NCBI Entrez Gene Database, 9416)

Link: http://www.ncbi.nlm.nih.gov/gene/9416
Set type: interacting protein
Association: protein-protein associations by co-occurrence of proteins in complexes recovered using IP-MS
Measurement: protein complex by immuno-precipitation followed by mass spectrometry

Genes (1):
- SART1 (spliceosome associated factor 1, recruiter of U4/U6.U5 tri-snRNP)
